Relations of Homo sapiens AKR7A2 in MSigDB transcription factor motif sets, through Pathway Commons

AKR7A2 has its expression controlled by NRF1; REPIN1; SP1; SREBF1.